Organism: Caenorhabditis elegans
Source: Gene Ontology annotations
Aspect: biological process
Evidence codes: IBA biological aspect of ancestor

Genes annotated directly (2):
- lron-7 (LRRCT domain-containing protein): involved in, IBA
- scc-2 (Nipped-B-like protein scc-2): involved in, IBA

GO term: establishment of protein localization to chromatin
The directed movement of a protein to a part of a chromosome that is organized into chromatin.
Identifier: GO:0071169
Synonyms: establishment of protein localisation to chromatin
Parent terms: is a establishment of protein localization to chromosome
